negative regulation of dendritic spine maintenance
Sus scrofa, Gene Ontology annotations

Any process that stops, prevents or reduces the frequency, rate or extent of dendritic spine maintenance.

Identifier: GO:1902951
Synonyms: down regulation of dendritic spine maintenance; down-regulation of dendritic spine maintenance; downregulation of dendritic spine maintenance
Parent terms: is a negative regulation of cell projection organization; is a regulation of dendritic spine maintenance
Regulates: negatively regulates dendritic spine maintenance
Aspect: biological process
Evidence codes: IEA electronic annotation

Genes annotated directly (1):
- FYN (FYN proto-oncogene, Src family tyrosine kinase): involved in, IEA
